# Amebiasis

Organism: Homo sapiens
Source: Enrichr library Rare Diseases AutoRIF ARCHS4 Predictions
Set type: genes associated with a disease
Resource: https://amp.pharm.mssm.edu/geneshot/

Genes (200):
TICAM1, IL1B, NFKB2, PIK3AP1, SOD2, NPL, NINJ1, ADORA2A, UNC93B1, SIRPA, ELF4, CD68, CXCL8, MMP9, ITGAX, C1QA, CCR1, APOBR, CTSD, LILRB5, IL10RA, TNFRSF1A, GRN, CCR5, ICAM1,
AQP9, ISY1-RAB43, PPIF, CYBA, SBNO2, FCER1G, STAB1, GRINA, CXCL16, RELB, TYROBP, OGFR, CD163, PLEKHM2, SRC, TYMP, LACTB, ACSL1, PIK3R5, SOCS3, GAA, LAMP1, CFB, ADA2, SLC2A6,
CTSA, ELL, LGALS9, TAP1, TMBIM1, IFNGR2, TGFB1, NFKBIE, IL13RA1, FURIN, PTPN1, SLC43A2, ADGRE2, ANXA11, RHOG, SPHK1, TNF, PLAUR, RXRA, STAT6, RPS6KA1, CCRL2, LAP3, GPR84, NPC2,
TRAF1, AMPD3, PLEKHO2, EHD1, SERPINB2, LILRB4, MAPKAPK2, IRAK2, CTSB, FLVCR2, CEBPB, GNAI2, NFKB1, PFKFB3, PARP10, CSF1R, VASP, SOCS1, TOM1, GAK, MOB3C, SUSD6, RAB35, PRKCD, CHMP4B,
LYN, CHST15, MAP2K3, TRIM25, CREG1, STXBP2, PILRA, C3AR1, LILRB3, TLR2, EMILIN2, IL1RN, NIPAL4, SLC15A3, C1QC, GRAMD1A, GK, ARAP1, RAB20, CASP5, TNIP1, METRNL, RNF19B, GPR132, CXCL3,
SIGLEC1, B4GALT5, RAB5C, NUCB1, KCNQ1, KMO, ABCD1, PIM3, TPP1, TMEM127, PSAP, STK40, IFI30, CD40, SLAMF7, TNFRSF1B, HELZ2, TCIRG1, FTL, OASL, TNFAIP2, SDF4, MSC, CD4, STX11,
EPOP, GM2A, DHX58, SQOR, CH507-9B2.1, FOSL2, ARHGEF11, CTSH, MGAT1, LAPTM5, TNFSF13, THEMIS2, CTSS, ZC3H12A, LITAF, CCL3L3, AP5B1, LILRB1, NCF2, IER3, LILRB2, MAN2B1, STAT5A, EFHD2, NADK,
NOD2, MYO9B, CD274, SIGLEC9, SPI1, C5AR1, MMP19, CYP27A1, TLR8, IRF5, TNFRSF14, SECTM1, OSCAR, BCL3, SCPEP1, CD14, PTGS2, GBP2, ARRB2, SPSB1, HCK, CTSZ, RAB7B, IL27, FCGRT
